Organism: Mus musculus
Source: MSigDB 2026.2.Mm, GO biological process

Members (12):
Agk Gm45799 Ndufa13 Romo1 Timm10 Timm13 Timm22 Timm29 Timm8a1 Timm9 Tomm70a Trmt10b

Gene set: GOBP_PROTEIN_INSERTION_INTO_MITOCHONDRIAL_INNER_MEMBRANE
protein insertion into mitochondrial inner membrane
Exact source: GO:0045039
